OR2F1 (Homo sapiens): relations recorded in MSigDB transcription factor motif sets

OR2F1 has its expression controlled by BACH1; BACH2; JUN.